# oocyte development

Organism: Xenopus tropicalis
Source: Gene Ontology annotations
Aspect: biological process
Evidence codes: IBA biological aspect of ancestor

The process whose specific outcome is the progression of an oocyte over time, from initial commitment of the cell to its specific fate, to the fully functional differentiated cell.

Genes annotated directly (1):
- zglp1 (zinc finger GATA like protein 1): involved in, IBA

Further genes annotated to more specific terms (11):
- dcaf13 (DDB1 and CUL4 associated factor 13)
- pld6 (phospholipase D family member 6)
- pum1 (pumilio RNA binding family member 1)
- tdrd1 (tudor domain containing 1)
- tdrd5 (tudor domain containing 5)
- tdrd6 (tudor domain containing 6)
- tdrd7 (tudor domain containing 7)
- tdrkh (tudor and KH domain containing)
- zar1 (zygote arrest 1)
- zar1l (zygote arrest 1 like)
- zar1l2 (zygote arrest 1 like 2)

Identifier: GO:0048599
Parent terms: is a germ cell development; part of oocyte differentiation
Child terms with annotated genes: oocyte growth (1); oocyte maturation (3); oocyte construction (7)
